microRNA set: regulation of T cell migration (GO:2000404)
Species: Homo sapiens
Database: miEAA, GO Annotations indirect mature

microRNAs (101):
hsa-let-7b-5p, hsa-let-7e-5p, hsa-miR-106a-3p, hsa-miR-122-5p, hsa-miR-1245a, hsa-miR-127-5p, hsa-miR-1279, hsa-miR-1289, hsa-miR-129-5p, hsa-miR-1307-3p, hsa-miR-130a-3p, hsa-miR-130b-3p, hsa-miR-143-3p, hsa-miR-150-3p, hsa-miR-150-5p, hsa-miR-183-5p, hsa-miR-18a-3p, hsa-miR-1913, hsa-miR-26b-5p, hsa-miR-301a-3p, hsa-miR-301b-3p, hsa-miR-3065-5p, hsa-miR-3124-3p, hsa-miR-3135b, hsa-miR-3194-3p,
hsa-miR-3198, hsa-miR-324-3p, hsa-miR-335-3p, hsa-miR-335-5p, hsa-miR-337-3p, hsa-miR-33b-3p, hsa-miR-3652, hsa-miR-3666, hsa-miR-3667-3p, hsa-miR-371a-3p, hsa-miR-371b-3p, hsa-miR-3928-5p, hsa-miR-4294, hsa-miR-4295, hsa-miR-4309, hsa-miR-4315, hsa-miR-4430, hsa-miR-4534, hsa-miR-4539, hsa-miR-454-3p, hsa-miR-4635, hsa-miR-4638-5p, hsa-miR-4666b, hsa-miR-4685-5p, hsa-miR-4707-3p,
hsa-miR-4708-5p, hsa-miR-4722-5p, hsa-miR-4735-5p, hsa-miR-4749-3p, hsa-miR-4768-3p, hsa-miR-4770, hsa-miR-4775, hsa-miR-4790-5p, hsa-miR-4794, hsa-miR-5001-3p, hsa-miR-5007-3p, hsa-miR-500b-3p, hsa-miR-504-3p, hsa-miR-510-3p, hsa-miR-515-3p, hsa-miR-518a-3p, hsa-miR-5197-5p, hsa-miR-519e-3p, hsa-miR-5579-3p, hsa-miR-5589-3p, hsa-miR-564, hsa-miR-5691, hsa-miR-574-5p, hsa-miR-590-3p, hsa-miR-6088,
hsa-miR-640, hsa-miR-6514-5p, hsa-miR-664a-5p, hsa-miR-6734-3p, hsa-miR-6749-3p, hsa-miR-6750-3p, hsa-miR-6765-3p, hsa-miR-6780a-3p, hsa-miR-6791-3p, hsa-miR-6805-3p, hsa-miR-6806-3p, hsa-miR-6818-5p, hsa-miR-6829-3p, hsa-miR-6837-5p, hsa-miR-6867-5p, hsa-miR-6879-3p, hsa-miR-6881-3p, hsa-miR-7113-3p, hsa-miR-7113-5p, hsa-miR-7159-5p, hsa-miR-7843-3p, hsa-miR-8055, hsa-miR-8079, hsa-miR-8082, hsa-miR-8485,
hsa-miR-877-3p
